# Retroviridae Infections

Organism: Homo sapiens
Source: Enrichr library DisGeNET
Set type: genes associated with a disease
Resource: https://www.disgenet.org

Genes (87):
IFNA1 EGFR ABCB1 APOBEC3G TIMP2 TRIM5 MS4A1 TERT IFNA13 TRBV20OR9-2 KHDRBS1 IL6 MMP11 EZR MTTP BCL10 TNF PTEN SMAD7 CCND1 AURKA ISG20 IKBKB KRT20 DNM1
PML CD33 AHR GJA1 CDA SMUG1 TRIM25 TRAT1 TP53 SLC22A3 POU5F1 ABL1 MOV10 IL2RA BDNF CCNA1 ZNF217 HLA-C PDZD8 TREX1 RDX HPSE VEGFA IGF1 MSH3
LYL1 TBC1D9 TYRP1 CYP17A1 ADRB2 CASP8 BCL2L1 CHMP5 PBX1 ATG5 CXCL10 IFNG CSF2 KLF6 TNPO3 BST2 IFNB1 UNG ABCC1 ALK AFP MDM4 IRF4 HBB MSN
SMAD4 STK11 APOBEC3B CD9 NUP153 IL17A PARP1 SAMHD1 CYP2E1 CALB1 MYC IL1B
